Disease: Sparse axillary hair
Species: Homo sapiens
Database: DisGeNET, all sources
UMLS: C1858574
Class: Finding

Score 0.1 to 0.3 (39):
NR0B1, AR, AXL, CYB5A, CYP17A1, DSC3, DUSP6, FSHB, NR5A1, GATA4, GNRH1, GNRHR, HLA-DRA, LHB, MAP3K1, SOX9, SRY, VAMP7, TBX3, WT1, TP63, FGF17, ADAMTS3, SEMA3E, SRA1,
GJB6, ZFPM2, ORC6, FLRT3, WWOX, IL17RD, POLR3B, WDR11, DMRT3, FAT4, SPRY4, CCBE1, CCDC141, FEZF1
